Disease: oocyte/zygote/embryo maturation arrest 21
Species: Homo sapiens
Database: Rat Genome Database disease ontology annotations
Description: An oocyte/zygote/embryo maturation arrest that is characterized by female infertility caused by zygote arrest due to pronuclei fusion failure and  that has material basis in heterozygous mutation in the CHEK1 gene on chromosome 11q24.2.
Identifier: DOID:0061323
Synonyms: CHEK1-related condition; OZEMA21
Parent terms: is a autosomal dominant disease; is a oocyte/zygote/embryo maturation arrest; is a Female Infertility
Evidence codes: IAGP association of genotype and phenotype

Genes annotated directly (1):
- CHEK1 (checkpoint kinase 1): IAGP from ClinVar; IAGP from OMIM; IAGP from ClinVar PMID:25741868
